Organism: Homo sapiens
Source: Probes & Drugs

Targets (12):
- CCNA1 (cyclin A1): cellular pActivity 7.03
- CCNB1 (cyclin B1): cellular pActivity 7.03
- CCNE1 (cyclin E1): cellular pActivity 7.03
- CCNT1 (cyclin T1): biochemical pActivity 8.52; cellular pActivity 7.54
- CDK1 (cyclin dependent kinase 1): biochemical pActivity 7.03
- CDK2 (cyclin dependent kinase 2): biochemical pActivity 6.2
- CDK3 (cyclin dependent kinase 3): biochemical pActivity 6.66
- CDK5 (cyclin dependent kinase 5): biochemical pActivity 5.97
- CDK5R1 (cyclin dependent kinase 5 regulatory subunit 1): cellular pActivity 7.03
- CDK9 (cyclin dependent kinase 9): biochemical pActivity 8.3; cellular pActivity 6.89
- GSK3A (glycogen synthase kinase 3 alpha): biochemical pActivity 6.8
- GSK3B (glycogen synthase kinase 3 beta): biochemical pActivity 6.04

Compound: AZ5576
